Relations of Homo sapiens FBXW7 in curated interaction databases, through Pathway Commons (part 2 of 2)

FBXW7 interacts with NAA10 (BioGRID) [PMID 25720964]; NAMPT (BioGRID) [PMID 33658012]; NANS (IntAct/BioGRID) [PMID 24412244]; NAP1L1 (BioGRID) [PMID 29346117, 33658012, 36159747]; NAT10 (BioGRID) [PMID 33658012]; NCAPG (BioGRID) [PMID 33658012]; NCCRP1 (BioGRID) [PMID 36159747]; NCL (BioGRID) [PMID 33658012]; NCLN (BioGRID) [PMID 33658012]; NCOA3 (BioGRID) [PMID 23514585]; NCOA6 (BioGRID) [PMID 32350066]; NDUFA13 (BioGRID) [PMID 33658012]; NDUFA4 (BioGRID) [PMID 33658012]; NEDD8 (BioGRID) [PMID 31285543]; NEMF (BioGRID) [PMID 33658012]; NFE2L1 (BioGRID) [PMID 21953459, 23623971]; NFE2L3 (BioGRID) [PMID 26306035]; NFKB1 (BioGRID) [PMID 26269414]; NFKB2 (DIP/BioGRID/HPRD) [PMID 14743216, 22388891, 22864569, 25720964, 32350066, 33658012]; NFKBIA (BioGRID) [PMID 31945730]; NFX1 (BioGRID) [PMID 33658012]; NFXL1 (BioGRID) [PMID 33658012]; NHEJ1 (BioGRID) [PMID 26774286]; NIFK (BioGRID) [PMID 33658012]; NIP7 (BioGRID) [PMID 34133714].
FBXW7 interacts with NMT1 (BioGRID) [PMID 25720964, 33658012]; NOM1 (BioGRID) [PMID 33658012]; NONO (BioGRID) [PMID 29150959]; NOP16 (BioGRID) [PMID 33658012]; NOP56 (BioGRID) [PMID 33658012]; NOP58 (BioGRID) [PMID 33658012]; NOTCH1 (IntAct/DIP/BioGRID/HPRD) [PMID 11425854, 11461910, 11585921, 17526737, 17646408, 17646409 and 20 more]; NOTCH2 (BioGRID) [PMID 31285543]; NOTCH4 (HPRD) [PMID 11585921, 18094723]; NPM1 (BioGRID) [PMID 28920929, 33658012]; NR3C1 (BioGRID) [PMID 23228967]; NSRP1 (BioGRID) [PMID 33658012]; NUDC (BioGRID) [PMID 33961781]; NUDCD2 (IntAct) [PMID 25036637]; NUMA1 (BioGRID) [PMID 33658012]; NUP107 (BioGRID) [PMID 33658012]; NUP93 (BioGRID) [PMID 33658012]; NXF1 (BioGRID) [PMID 22658674]; OAS3 (BioGRID) [PMID 33658012]; OTUB1 (BioGRID) [PMID 33658012]; OTUD4 (BioGRID) [PMID 33658012]; PA2G4 (BioGRID) [PMID 28209614]; PAF1 (BioGRID) [PMID 33658012]; PANK2 (BioGRID) [PMID 29346117]; PAPSS1 (BioGRID) [PMID 33658012].
FBXW7 interacts with PAPSS2 (BioGRID) [PMID 33658012]; PARVA (BioGRID) [PMID 33658012]; PAXIP1 (BioGRID) [PMID 36395886]; PC (BioGRID) [PMID 33658012]; PCBP1 (BioGRID) [PMID 33658012]; PCK2 (BioGRID) [PMID 33658012]; PDCD1 (BioGRID) [PMID 36104103]; PDLIM7 (BioGRID) [PMID 33658012]; PES1 (BioGRID) [PMID 33658012]; PFKL (BioGRID) [PMID 33658012]; PFKP (BioGRID) [PMID 33658012]; PGAM5 (BioGRID) [PMID 33658012]; PHF6 (BioGRID) [PMID 33658012]; PHGDH (BioGRID) [PMID 33658012]; PHLDA1 (BioGRID) [PMID 33658012]; PI4KB (BioGRID) [PMID 29346117]; PIN1 (BioGRID) [PMID 22608923, 25720964]; PINX1 (BioGRID) [PMID 33658012]; PKP1 (BioGRID) [PMID 33658012]; PKP3 (BioGRID) [PMID 33658012]; PLEC (BioGRID) [PMID 33658012]; PLEKHA7 (BioGRID) [PMID 33658012]; PLK1 (BioGRID) [PMID 27773673]; PLK2 (BioGRID) [PMID 27423313]; PML (BioGRID) [PMID 34046815].
FBXW7 interacts with PNPLA6 (BioGRID) [PMID 33658012]; POF1B (BioGRID) [PMID 33658012]; POGZ (BioGRID) [PMID 33658012]; POLDIP3 (BioGRID) [PMID 33658012]; POLR1A (BioGRID) [PMID 33658012]; POLR1C (BioGRID) [PMID 33658012]; POLR2A (BioGRID) [PMID 33658012]; POLR2B (BioGRID) [PMID 33658012]; POLR2H (BioGRID) [PMID 33658012]; POLR2L (BioGRID) [PMID 33658012]; POLRMT (BioGRID) [PMID 33658012]; POU5F1 (BioGRID) [PMID 31534970]; PPARGC1A (BioGRID) [PMID 18198341]; PPIL4 (BioGRID) [PMID 33658012]; PPP1CB (BioGRID) [PMID 25720964, 33658012]; PPP1CC (BioGRID) [PMID 36159747]; PPP2R1A (BioGRID) [PMID 33658012]; PPP3R2 (IntAct/BioGRID) [PMID 24412244]; PRDX3 (BioGRID) [PMID 33658012]; PRDX5 (BioGRID) [PMID 36159747]; PRKAA1 (BioGRID) [PMID 33658012]; PRKAG1 (BioGRID) [PMID 33658012]; PRKDC (BioGRID) [PMID 33658012]; PRKN (BioGRID/HPRD) [PMID 12628165, 24793136]; PRKRA (BioGRID) [PMID 33658012].
FBXW7 interacts with PRMT1 (BioGRID) [PMID 29346117]; PRPF19 (BioGRID) [PMID 33658012]; PRPF39 (BioGRID) [PMID 36159747]; PRPF6 (BioGRID) [PMID 33658012]; PRPF8 (BioGRID) [PMID 33658012]; PRPH (BioGRID) [PMID 25720964]; PRR36 (IntAct/BioGRID) [PMID 28514442, 33961781, 36395886]; PSEN1 (BioGRID/HPRD) [PMID 12354302]; PSIP1 (BioGRID/HPRD) [PMID 16169070]; PSMA2 (BioGRID) [PMID 19193609, 29346117]; PSMA3 (BioGRID) [PMID 29346117]; PSMA4 (BioGRID) [PMID 25720964]; PSMA5 (BioGRID) [PMID 33658012]; PSMA6 (BioGRID) [PMID 29346117]; PSMC5 (BioGRID) [PMID 33658012]; PSMD11 (BioGRID) [PMID 36159747]; PSMD3 (BioGRID) [PMID 29346117]; PSPC1 (BioGRID) [PMID 33658012]; PTBP1 (BioGRID) [PMID 33658012]; PTEN (BioGRID) [PMID 23514585]; PTPMT1 (BioGRID) [PMID 33658012]; PTPN11 (BioGRID) [PMID 28287082, 34046815]; PUF60 (BioGRID) [PMID 33658012]; PUM1 (BioGRID) [PMID 33658012]; PURA (BioGRID) [PMID 33658012].
FBXW7 interacts with PWP1 (BioGRID) [PMID 36159747]; PYCR1 (BioGRID) [PMID 33658012]; PYCR2 (BioGRID) [PMID 33658012]; PYCR3 (BioGRID) [PMID 33658012]; PYGL (BioGRID) [PMID 33658012]; RACK1 (BioGRID) [PMID 21860413, 33658012]; RAD21 (BioGRID) [PMID 29346117]; RAD50 (BioGRID) [PMID 33658012]; RAE1 (IntAct/BioGRID) [PMID 25720964, 28514442, 29346117, 34591642]; RAI14 (BioGRID) [PMID 33658012]; RALGAPB (BioGRID) [PMID 33658012]; RAN (BioGRID) [PMID 33658012]; RANBP1 (BioGRID) [PMID 29346117]; RARA (BioGRID) [PMID 28920929, 33658012]; RARS1 (BioGRID) [PMID 33658012]; RBBP7 (BioGRID) [PMID 33658012]; RBM10 (BioGRID) [PMID 33658012]; RBM14 (BioGRID) [PMID 33658012]; RBM28 (BioGRID) [PMID 25720964, 29346117, 33658012]; RBM39 (BioGRID) [PMID 29346117, 33658012]; RBMX (BioGRID) [PMID 33658012]; RBX1 (BioGRID) [PMID 11565034, 21205095, 22388891, 28522751, 31285543, 32086376 and 2 more]; RCN1 (BioGRID) [PMID 33658012]; RCN2 (BioGRID) [PMID 33658012]; RCOR1 (BioGRID) [PMID 25720964].
FBXW7 interacts with REL (HPRD) [PMID 14743216]; RELA (BioGRID/HPRD) [PMID 14743216, 26269414]; RELB (BioGRID) [PMID 33961781]; REPIN1 (BioGRID) [PMID 33658012]; REST (BioGRID) [PMID 18354482]; RFC1 (BioGRID) [PMID 33658012]; RFLNA (HPRD) [PMID 16169070]; RHOG (BioGRID) [PMID 36159747]; RIC8A (BioGRID) [PMID 33658012]; RICTOR (BioGRID) [PMID 22285861, 25897075, 33658012]; RIGI (BioGRID) [PMID 28287082]; RIOK1 (BioGRID) [PMID 25720964, 29384474]; RND3 (BioGRID) [PMID 26108681]; RNF2 (BioGRID) [PMID 33658012]; RNF213 (BioGRID) [PMID 33658012]; RNF214 (BioGRID) [PMID 33658012]; RPL10 (BioGRID) [PMID 33658012]; RPL10A (BioGRID) [PMID 33658012]; RPL10L (BioGRID) [PMID 25720964]; RPL11 (BioGRID) [PMID 33658012]; RPL12 (BioGRID) [PMID 33658012]; RPL13 (BioGRID) [PMID 33658012]; RPL13A (BioGRID) [PMID 33658012]; RPL14 (BioGRID) [PMID 33658012]; RPL15 (BioGRID) [PMID 33658012].
FBXW7 interacts with RPL17 (BioGRID) [PMID 33658012]; RPL18 (BioGRID) [PMID 33658012]; RPL18A (BioGRID) [PMID 33658012]; RPL19 (BioGRID) [PMID 33658012]; RPL21 (BioGRID) [PMID 33658012]; RPL22 (BioGRID) [PMID 33658012]; RPL23A (BioGRID) [PMID 33658012]; RPL24 (BioGRID) [PMID 33658012]; RPL26L1 (BioGRID) [PMID 33658012]; RPL27 (BioGRID) [PMID 33658012]; RPL27A (BioGRID) [PMID 33658012]; RPL28 (BioGRID) [PMID 33658012]; RPL29 (BioGRID) [PMID 25720964, 33658012]; RPL3 (BioGRID) [PMID 33658012]; RPL30 (BioGRID) [PMID 33658012]; RPL31 (BioGRID) [PMID 33658012]; RPL34 (BioGRID) [PMID 33658012]; RPL35 (BioGRID) [PMID 33658012]; RPL35A (BioGRID) [PMID 33658012]; RPL36 (BioGRID) [PMID 33658012]; RPL37A (BioGRID) [PMID 33658012]; RPL38 (BioGRID) [PMID 33658012]; RPL4 (BioGRID) [PMID 33658012]; RPL5 (BioGRID) [PMID 33658012]; RPL6 (BioGRID) [PMID 33658012].
FBXW7 interacts with RPL7 (BioGRID) [PMID 33658012]; RPL7A (BioGRID) [PMID 33658012]; RPL8 (BioGRID) [PMID 33658012]; RPL9 (BioGRID) [PMID 33658012]; RPL9P7 (BioGRID) [PMID 33658012]; RPL9P8 (BioGRID) [PMID 33658012]; RPLP0 (BioGRID) [PMID 33658012]; RPLP1 (BioGRID) [PMID 33658012]; RPLP2 (BioGRID) [PMID 33658012]; RPN2 (BioGRID) [PMID 29346117]; RPS10 (BioGRID) [PMID 33658012]; RPS11 (BioGRID) [PMID 33658012]; RPS13 (BioGRID) [PMID 33658012]; RPS14 (BioGRID) [PMID 33658012]; RPS15 (BioGRID) [PMID 33658012]; RPS15A (BioGRID) [PMID 33658012]; RPS16 (BioGRID) [PMID 33658012]; RPS17 (BioGRID) [PMID 33658012, 36159747]; RPS18 (BioGRID) [PMID 33658012]; RPS19 (BioGRID) [PMID 33658012]; RPS2 (BioGRID) [PMID 33658012]; RPS20 (BioGRID) [PMID 33658012]; RPS23 (BioGRID) [PMID 33658012]; RPS24 (BioGRID) [PMID 33658012]; RPS25 (BioGRID) [PMID 33658012].
FBXW7 interacts with RPS26 (BioGRID) [PMID 33658012]; RPS27 (BioGRID) [PMID 33658012]; RPS3A (BioGRID) [PMID 33658012]; RPS4X (BioGRID) [PMID 33658012]; RPS5 (BioGRID) [PMID 33658012]; RPS6 (BioGRID) [PMID 33658012]; RPS7 (BioGRID) [PMID 33658012]; RPS8 (BioGRID) [PMID 33658012]; RPS9 (BioGRID) [PMID 33658012]; RRP1 (BioGRID) [PMID 33658012]; RRP1B (BioGRID) [PMID 33658012]; RSL1D1 (BioGRID) [PMID 33658012]; RSU1 (BioGRID) [PMID 33658012]; RTCB (BioGRID) [PMID 33658012]; RTRAF (BioGRID) [PMID 36159747]; RUFY2 (BioGRID) [PMID 33658012]; RUNX1T1 (BioGRID) [PMID 34369622]; RUVBL1 (BioGRID) [PMID 33658012, 36159747]; RUVBL2 (BioGRID) [PMID 33658012]; S100A8 (BioGRID) [PMID 33658012]; SAE1 (BioGRID) [PMID 33658012]; SAMHD1 (BioGRID) [PMID 33658012]; SART1 (BioGRID) [PMID 33658012]; SASS6 (BioGRID) [PMID 32086376]; SBF2 (BioGRID) [PMID 33658012].
FBXW7 interacts with SBSN (BioGRID) [PMID 33658012]; SCAF11 (BioGRID) [PMID 33658012]; SCGB3A1 (IntAct/BioGRID) [PMID 25640309]; SEC16A (BioGRID) [PMID 33658012]; SEC61B (IntAct/BioGRID) [PMID 24412244]; SERBP1 (BioGRID) [PMID 25720964]; SERPINB12 (BioGRID) [PMID 29408378]; SERPINH1 (BioGRID) [PMID 33658012]; SF3A3 (BioGRID) [PMID 25720964]; SF3B1 (BioGRID) [PMID 33658012]; SF3B2 (BioGRID) [PMID 33658012]; SF3B3 (BioGRID) [PMID 33658012]; SF3B5 (BioGRID) [PMID 33658012]; SFN (BioGRID) [PMID 33658012]; SFPQ (BioGRID) [PMID 33658012]; SGPL1 (BioGRID) [PMID 33658012]; SHC1 (IntAct/BioGRID) [PMID 24412244]; SHOC2 (BioGRID) [PMID 30865892]; SHPRH (IntAct/BioGRID) [PMID 16169070]; SIK2 (BioGRID) [PMID 32437091]; SIN3A (BioGRID) [PMID 25720964]; SINHCAF (BioGRID) [PMID 25720964]; SIRT1 (BioGRID) [PMID 35348966]; SKP1 (BIND/IntAct/DIP/BioGRID) [PMID 11565034, 11585921, 12628165, 15070733, 17434132, 19412162 and 25 more]; SLC16A3 (BioGRID) [PMID 34347919].
FBXW7 interacts with SLC25A1 (BioGRID) [PMID 33658012]; SLC25A11 (BioGRID) [PMID 33658012]; SLC25A13 (BioGRID) [PMID 33658012]; SLC25A3 (BioGRID) [PMID 33658012]; SLC25A5 (BioGRID) [PMID 33658012]; SLX9 (BioGRID) [PMID 33658012]; SMAD1 (IntAct/BioGRID) [PMID 24412244]; SMARCA1 (BioGRID) [PMID 33658012]; SMARCA4 (BioGRID) [PMID 30177679, 33658012]; SMARCC2 (BioGRID) [PMID 33658012]; SMC1A (BioGRID) [PMID 33658012]; SMN1 (BioGRID) [PMID 33658012]; SMN2 (BioGRID) [PMID 33658012]; SMU1 (BioGRID) [PMID 25720964]; SNAI1 (BioGRID) [PMID 30094882]; SNCA (BioGRID) [PMID 26033182]; SNRNP200 (BioGRID) [PMID 33658012]; SNRPD1 (BioGRID) [PMID 33658012]; SNRPD3 (BioGRID) [PMID 33658012]; SNTB2 (BioGRID) [PMID 33658012]; SNX5 (BioGRID) [PMID 31281471]; SNX8 (IntAct/BioGRID) [PMID 25720964, 28514442, 33961781]; SOX10 (BioGRID) [PMID 26461473]; SOX9 (BioGRID) [PMID 27566146, 32024555, 35840806]; SP7 (BioGRID) [PMID 32931083].
FBXW7 interacts with SPATS2L (BioGRID) [PMID 33658012]; SPECC1L (BioGRID) [PMID 33658012]; SPI1 (BioGRID) [PMID 33188146]; SPRYD3 (BioGRID) [PMID 25720964]; SQOR (BioGRID) [PMID 33658012]; SQSTM1 (BioGRID) [PMID 31152129]; SREBF1 (BIND/BioGRID) [PMID 16054087, 16825193, 19126544, 24298052, 26759235, 27579997 and 1 more]; SREBF2 (BIND) [PMID 16054087]; SRGAP1 (BioGRID) [PMID 33658012]; SRP14 (BioGRID) [PMID 33658012]; SRP72 (BioGRID) [PMID 33658012]; SRPK1 (BioGRID) [PMID 33658012]; SRPK2 (BioGRID) [PMID 33658012]; SRRM1 (BioGRID) [PMID 33658012]; SRSF1 (BioGRID) [PMID 33658012]; SRSF10 (BioGRID) [PMID 33658012]; SRSF2 (BioGRID) [PMID 33658012]; SRSF4 (BioGRID) [PMID 33658012]; SRSF5 (BioGRID) [PMID 33658012]; SRSF7 (BioGRID) [PMID 33658012]; SRSF9 (BioGRID) [PMID 33658012]; SSBP1 (BioGRID) [PMID 29346117]; SSR3 (BioGRID) [PMID 33658012]; SSRP1 (BioGRID) [PMID 25720964, 33658012]; STAT1 (BioGRID) [PMID 29346117, 33658012].
FBXW7 interacts with STAT2 (BioGRID) [PMID 31843895]; STAT3 (BioGRID) [PMID 28069035, 31843895]; STAT5A (BioGRID) [PMID 31843895]; STK3 (BioGRID) [PMID 29346117, 33658012]; STK38 (BioGRID) [PMID 35508987]; STMN2 (HPRD) [PMID 14743216]; STOML1 (IntAct/BioGRID) [PMID 23082202]; STT3B (BioGRID) [PMID 33658012]; STYX (IntAct/BioGRID) [PMID 27880917, 28007894, 30981757, 32239181]; SUB1 (BioGRID) [PMID 33658012]; SUCLA2 (BioGRID) [PMID 33658012]; SUCLG1 (BioGRID) [PMID 33658012]; SUGP2 (BioGRID) [PMID 33658012]; SUMF2 (IntAct/BioGRID/HPRD) [PMID 16169070]; SUPT16H (BioGRID) [PMID 33658012]; SYNCRIP (BioGRID) [PMID 33658012]; TAF15 (BioGRID) [PMID 36159747]; TAF9 (BioGRID) [PMID 25720964]; TAOK1 (BioGRID) [PMID 33658012]; TARS1 (BioGRID) [PMID 29346117]; TBK1 (BioGRID) [PMID 33658012]; TCF25 (BioGRID) [PMID 33658012]; TCF7L2 (BioGRID) [PMID 35880246]; TCP1 (BioGRID) [PMID 33658012]; TEFM (BioGRID) [PMID 33658012].
FBXW7 interacts with TES (BioGRID) [PMID 33658012]; TEX10 (BioGRID) [PMID 33658012]; TGFB1 (IntAct/BioGRID) [PMID 24412244]; TGIF2 (BioGRID) [PMID 33961781]; TGM3 (BioGRID) [PMID 29408378]; THAP11 (BioGRID) [PMID 33658012]; THRAP3 (BioGRID) [PMID 33658012]; TIMM44 (BioGRID) [PMID 33658012]; TIMM50 (BioGRID) [PMID 33658012]; TJP1 (BioGRID) [PMID 33658012]; TMA16 (BioGRID) [PMID 33658012]; TMOD1 (IntAct/BioGRID) [PMID 24412244]; TMOD3 (BioGRID) [PMID 25720964]; TMPO (BioGRID) [PMID 33658012]; TNKS1BP1 (BioGRID) [PMID 33658012]; TOMM40 (BioGRID) [PMID 36159747]; TOP1 (BioGRID) [PMID 29346117, 33658012]; TOP2A (BioGRID) [PMID 21254166, 33658012]; TOP2B (BioGRID) [PMID 33658012]; TP53 (IntAct/BioGRID) [PMID 28514442, 31346036, 31940492, 33961781, 36395886]; TP63 (BioGRID) [PMID 20571051]; TPM1 (BioGRID) [PMID 33658012]; TPM2 (BioGRID) [PMID 33658012]; TPM3 (BioGRID) [PMID 33658012]; TRAF2 (IntAct/BioGRID) [PMID 28514442, 33961781].
FBXW7 interacts with TRIM21 (BioGRID) [PMID 33658012]; TRIM25 (IntAct/BioGRID) [PMID 25640309, 31186535]; TRIM26 (BioGRID) [PMID 33658012]; TRIM38 (BioGRID) [PMID 33658012]; TRIM56 (BioGRID) [PMID 33658012]; TRIP12 (BioGRID) [PMID 33658012, 33824312]; TRIP13 (BioGRID) [PMID 33658012]; TRMT10C (BioGRID) [PMID 33658012]; TSC1 (BioGRID) [PMID 33658012]; TSC22D4 (IntAct/BioGRID) [PMID 27229929]; TSEN34 (BioGRID) [PMID 25720964]; TSR1 (BioGRID) [PMID 33658012]; TUBA1C (BioGRID) [PMID 25720964, 29346117]; TUBB2A (BioGRID) [PMID 29346117]; TUBB4A (BioGRID) [PMID 33658012]; TUBB6 (BioGRID) [PMID 33658012]; TUBBP2 (BioGRID) [PMID 25720964]; TUBG1 (BioGRID) [PMID 33658012]; TUFM (BioGRID) [PMID 33658012]; TUG1 (BioGRID) [PMID 35348966]; TXNIP (BioGRID) [PMID 33658012]; U2AF1 (BioGRID) [PMID 33658012]; U2AF2 (BioGRID) [PMID 33658012]; UACA (BioGRID) [PMID 33658012]; UBAP2L (BioGRID) [PMID 29346117].
FBXW7 interacts with UBC (BioGRID) [PMID 33658012]; UBE2N (BioGRID) [PMID 26774286]; UBE2QL1 (BioGRID) [PMID 24000165]; UBR4 (BioGRID) [PMID 33658012]; UBTF (BioGRID) [PMID 33658012]; UFL1 (BioGRID) [PMID 33658012]; UHRF1 (BioGRID) [PMID 33658012]; UHRF2 (BioGRID) [PMID 33658012]; UNC45A (BioGRID) [PMID 33658012]; UNG (IntAct) [PMID 32814053]; UPF1 (BioGRID) [PMID 33658012]; UQCRC2 (BioGRID) [PMID 33658012]; USP10 (BioGRID) [PMID 33658012]; USP2 (BioGRID) [PMID 33824312]; USP20 (BioGRID) [PMID 29346117]; USP28 (BioGRID) [PMID 17558397]; USP36 (BioGRID) [PMID 25775507]; USP38 (BioGRID) [PMID 34102342]; USP9X (BioGRID/HPRD) [PMID 14743216, 29346117]; UTP14A (BioGRID) [PMID 30343112]; VDAC3 (BioGRID) [PMID 34869326, 35280682]; VIRMA (BioGRID) [PMID 29507755]; VPS16 (BioGRID) [PMID 33658012]; VPS35 (BioGRID) [PMID 33658012]; WDR1 (BioGRID) [PMID 36159747].
FBXW7 interacts with WDR37 (BioGRID) [PMID 33658012]; WDR5 (BioGRID) [PMID 32350066, 36395886]; WDR97 (IntAct/BioGRID) [PMID 16169070]; WEE1 (BioGRID) [PMID 29346117]; XBP1 (BioGRID) [PMID 30783083]; XPA (IntAct/BioGRID) [PMID 24412244]; XPO1 (BioGRID) [PMID 29346117]; XPOT (BioGRID) [PMID 33658012]; XRCC4 (BioGRID) [PMID 26774286, 30722038]; YAP1 (BioGRID) [PMID 24884509, 29891922, 36271031]; YBX1 (BioGRID) [PMID 25720964]; YBX2 (BioGRID) [PMID 29346117]; YME1L1 (BioGRID) [PMID 33658012]; YTHDF2 (BioGRID) [PMID 33658012]; YWHAB (BioGRID) [PMID 33658012]; YWHAE (BioGRID) [PMID 33658012]; YWHAG (BioGRID) [PMID 33658012]; YWHAQ (BioGRID) [PMID 33658012]; YWHAZ (BioGRID) [PMID 33658012]; YY1 (BioGRID) [PMID 33658012]; ZC3H14 (BioGRID) [PMID 33658012]; ZC3H7A (BioGRID) [PMID 33658012]; ZEB2 (BioGRID) [PMID 30783098]; ZFP36 (BioGRID) [PMID 31679460]; ZFP91-CNTF (BioGRID) [PMID 33658012].
FBXW7 interacts with ZMYND8 (BioGRID) [PMID 34487730]; ZNF346 (BioGRID) [PMID 33658012]; ZNF510 (IntAct/BioGRID) [PMID 24412244]; ZNF598 (BioGRID) [PMID 33658012].
FBXW7 is in a complex with CDX2 (CORUM) [PMID 27470268]; CHUK (CORUM) [PMID 14743216]; CSF3R (CORUM) [PMID 23820376]; CUL1 (IntAct/CORUM) [PMID 11565034, 11585921, 14681455, 15520277, 17298674, 24298052 and 2 more]; GSK3B (CORUM) [PMID 23820376, 27470268]; IKBKB (CORUM) [PMID 14743216]; IKBKG (CORUM) [PMID 14743216]; JUN (CORUM) [PMID 27458189]; MAP3K14 (CORUM) [PMID 14743216]; NFKB2 (CORUM) [PMID 14743216]; PRR7 (CORUM) [PMID 27458189]; RBX1 (IntAct/CORUM) [PMID 11565034, 11585921, 14681455, 15520277, 17298674, 24298052 and 2 more]; REL (CORUM) [PMID 14743216]; RELA (CORUM) [PMID 14743216]; SEC16A (CORUM) [PMID 14743216]; SKP1 (IntAct/CORUM) [PMID 11565034, 11585921, 14681455, 15520277, 17298674, 24298052 and 2 more]; USP2 (CORUM) [PMID 14743216].